Organism: Homo sapiens
Source: Harmonizome dataset HMDB Metabolites of Enzymes
Set type: metabolite
Association: protein-metabolite associations by manual literature curation
Measurement: association by literature curation

Genes (26):
- APOC2 (apolipoprotein C2)
- CEL (carboxyl ester lipase)
- CES1 (carboxylesterase 1)
- DGAT1 (diacylglycerol O-acyltransferase 1)
- DGAT2 (diacylglycerol O-acyltransferase 2)
- GPAT3 (glycerol-3-phosphate acyltransferase 3)
- LIPC (lipase C, hepatic type)
- LIPE (lipase E, hormone sensitive type)
- LIPF (lipase F, gastric type)
- LIPG (lipase G, endothelial type)
- LPL (lipoprotein lipase)
- MGLL (monoglyceride lipase)
- MOGAT1 (monoacylglycerol O-acyltransferase 1)
- MOGAT2 (monoacylglycerol O-acyltransferase 2)
- MOGAT3 (monoacylglycerol O-acyltransferase 3)
- MTTP (microsomal triglyceride transfer protein)
- P4HB (prolyl 4-hydroxylase subunit beta)
- PLB1 (phospholipase B1)
- PLIN4 (perilipin 4)
- PNLIP (pancreatic lipase)
- PNLIPRP1 (pancreatic lipase related protein 1)
- PNLIPRP2 (pancreatic lipase related protein 2 (gene/pseudogene))
- PNLIPRP3 (pancreatic lipase related protein 3)
- PNPLA2 (patatin like domain 2, triacylglycerol lipase)
- PNPLA3 (patatin like domain 3, 1-acylglycerol-3-phosphate O-acyltransferase)
- PNPLA4 (patatin like domain 4, phospholipase and triacylglycerol lipase)

Set: TG(20:5(5Z,8Z,11Z,14Z,17Z)/18:1(9Z)/22:5(7Z,10Z,13Z,16Z,19Z))[iso6]
Link: http://www.hmdb.ca/metabolites/HMDB10534
